Organism: Gallus gallus
Source: Gene Ontology annotations
Aspect: biological process
Evidence codes: IBA biological aspect of ancestor; IEA electronic annotation

Genes annotated directly (1):
- NUMA1 (nuclear mitotic apparatus protein 1): involved in, IBA; IEA

GO term: positive regulation of protein localization to spindle pole body
Any process that activates or increases the frequency, rate or extent of protein localization to spindle pole body.
Identifier: GO:1902365
Synonyms: positive regulation of protein localisation to spindle pole body; up regulation of protein localisation to spindle pole body; up regulation of protein localization to spindle pole body; up-regulation of protein localisation to spindle pole body; up-regulation of protein localization to spindle pole body; upregulation of protein localisation to spindle pole body
Parent terms: is a regulation of protein localization to spindle pole body; is a positive regulation of protein localization
Regulates: positively regulates protein localization to spindle pole body
